microRNA set: regulation of transcription by RNA polymerase I
Species: Mus musculus
Database: miEAA, miRPathDB GO Biological process mature

microRNAs (12):
mmu-miR-449b, mmu-miR-511-5p, mmu-miR-582-5p, mmu-miR-23b-3p, mmu-miR-449c-5p, mmu-miR-449a-5p, mmu-miR-34a-5p, mmu-miR-532-5p, mmu-miR-34c-5p, mmu-miR-135b-5p, mmu-miR-135a-5p, mmu-miR-23a-3p
